Signature: Prostate_Haudenschild04_9genes
Species: Homo sapiens
Database: GeneSigDB
Description: Table 3a. Cell cycle and Id proteins up-regulated by BMP-6
Tissue: Prostate
Study organism: Human
Platform: affy_U133Plus2
Source paper: PMID 15548695, Table3a1

Genes (9):
- CDKN1A (cyclin dependent kinase inhibitor 1A)
- CDKN2C (cyclin dependent kinase inhibitor 2C)
- GFI1B (growth factor independent 1B transcriptional repressor)
- CDKN2D (cyclin dependent kinase inhibitor 2D)
- PAK5 (p21 (RAC1) activated kinase 5)
- ID1 (inhibitor of DNA binding 1)
- SERTAD1 (SERTA domain containing 1)
- ID3 (inhibitor of DNA binding 3)
- ID2 (inhibitor of DNA binding 2)
